Curated gene-disease associations, Comparative Toxicogenomics Database
Organism: Homo sapiens

Language Disorders: ANKK1 (PMID 23691092); DRD2 (PMID 23691092)
Laron Syndrome: GHR (OMIM 262500)
Laron syndrome type 2: STAT5B (PMID 17030597)
Larsen syndrome, dominant type: FLNB (PMID 14991055)
Laryngeal Neoplasms: ADH1B (PMID 18500343); ADH7 (PMID 18500343)
Laryngo onycho cutaneous syndrome: LAMA3 (PMID 12915477)
Lassa Fever: DAG1 (PMID 17287727)
Late-Onset Retinal Degeneration: C1QTNF5 (OMIM 605670)
Lateral Medullary Syndrome: FSHB (PMID 17344003)
Lateral meningocele syndrome: NOTCH3 (OMIM 130720)
Lathosterolosis: SC5D (PMID 12189593)
Lattice corneal dystrophy type 1: TGFBI (OMIM 122200)
Laurence-Moon Syndrome: PNPLA6 (OMIM 245800)
Laurin-Sandrow syndrome: LMBR1 (OMIM 135750)
Lead Poisoning, Nervous System: ALAD (PMID 21439310)
Leber Congenital Amaurosis 10: CEP290 (OMIM 611755)
Leber Congenital Amaurosis 11: IMPDH1 (OMIM 613837)
Leber Congenital Amaurosis 12: RD3 (OMIM 610612)
Leber Congenital Amaurosis 13: RDH12 (PMID 25526675)
Leber Congenital Amaurosis 14: LRAT (OMIM 613341)
Leber Congenital Amaurosis 3: SPATA7 (OMIM 604232)
Leber Congenital Amaurosis 4: AIPL1 (OMIM 604393)
Leber Congenital Amaurosis 6: RPGRIP1 (OMIM 613826)
Lecithin Cholesterol Acyltransferase Deficiency: LCAT (OMIM 136120, 245900)
Legg-Calve-Perthes Disease: COL2A1 (OMIM 150600)
Legionnaires' Disease: IFNG (PMID 11349020); TLR5 (OMIM 608556)
Legius syndrome: SPRED1 (OMIM 611431)
Leigh syndrome , French Canadian type: LRPPRC (PMID 12529507); SURF1 (PMID 16326995)
Leiomyoma, Epithelioid: COL4A5 (PMID 17069596); COL4A6 (PMID 17069596)
Leishmaniasis, Mucocutaneous: IFNG (PMID 7854095)
Lens Diseases: C1QTNF5 (PMID 16123441); SIAH2 (PMID 24282676)
Lentivirus Infections: IRAK1 (PMID 26937033); MIR150 (PMID 26937033); MIR190B (PMID 26937033)
Lenz Majewski hyperostotic dwarfism: PTDSS1 (PMID 24241535)
Leri-Weil syndrome: SHOX (OMIM 127300)
Lesch-Nyhan Syndrome: HPRT1 (OMIM 300322)
Lethal Arthrogryposis With Anterior Horn Cell Disease: GLE1 (OMIM 611890)
Lethal Congenital Contractural Syndrome 3: PIP5K1C (OMIM 611369)
Lethal Congenital Contracture Syndrome 2: ERBB3 (OMIM 607598)
Lethal congenital contracture syndrome 1: GLE1 (PMID 18204449)
Leukemia, Erythroblastic, Acute: CAD (PMID 38827); DHODH (PMID 38827); UMPS (PMID 38827)
